GO term: oxalate:chloride antiporter activity
Species: Gallus gallus
Database: Gene Ontology annotations
Description: Enables the transfer of a solute or solutes from one side of a membrane to the other according to the reaction: chloride(out) + oxalate(in) = chloride(in) + oxalate(out).
Identifier: GO:0160046
Parent terms: is a solute:inorganic anion antiporter activity; is a chloride transmembrane transporter activity; is a oxalate transmembrane transporter activity
Aspect: molecular function
Evidence codes: IDA direct assay

Genes annotated directly (1):
- SLC26A5 (solute carrier family 26 member 5): enables, IDA PMID:17442754
